embryonic heart tube development
Mus musculus, Gene Ontology annotations

The process whose specific outcome is the progression of the embryonic heart tube over time, from its formation to the mature structure. The heart tube forms as the heart rudiment from the heart field.

Identifier: GO:0035050
Parent terms: is a tube development; is a epithelium development; part of heart development; part of embryonic organ development
Child terms with annotated genes: embryonic heart tube morphogenesis (71); embryonic heart tube elongation (1); embryonic heart tube left/right pattern formation (7)
Aspect: biological process
Evidence codes: IEA electronic annotation; IEP expression pattern; IGI genetic interaction; IMP mutant phenotype; ISO sequence orthology; ISS sequence or structural similarity

Genes annotated directly (34):
- Abcg2 (ATP binding cassette subfamily G member 2 (Junior blood group)): acts upstream of or within, IMP PMID:18787193
- Apela (apelin receptor early endogenous ligand): involved in, IMP PMID:28663440; IMP PMID:28854362
- Cdc42 (cell division cycle 42): involved in, IMP PMID:31219639
- Chrd (chordin): involved in, IMP PMID:17685487
- Ctnnb1 (catenin beta 1): acts upstream of or within, IMP PMID:18231602
- Ece1 (endothelin converting enzyme 1): involved in, IMP PMID:30735130
- Edn1 (endothelin 1): involved in, IMP PMID:24875861; IMP PMID:30735130; IMP PMID:31219639
- Ednra (endothelin receptor type A): involved in, IMP PMID:20929948; IMP PMID:24875861; IGI with Ednra PMID:30735130; IGI with Plxna4 PMID:30735130; 2 more
- Fgf8 (fibroblast growth factor 8): acts upstream of or within, IMP (results in development of heart) PMID:16720879
- Foxc1 (forkhead box C1): acts upstream of or within, IGI with Foxc2 (results in development of dorsal aorta) PMID:16678147; IGI with Foxc2 (results in development of cardinal vein) PMID:16678147
- Foxc2 (forkhead box C2): acts upstream of or within, IGI with Foxc1 (results in development of dorsal aorta) PMID:16678147; IGI with Foxc1 (results in development of cardinal vein) PMID:16678147
- Gata4 (GATA binding protein 4): acts upstream of or within, IMP (results in development of heart) PMID:9136932; IMP (results in development of heart) PMID:9136933
- Gja1 (gap junction protein, alpha 1): acts upstream of or within, IMP PMID:14732399
- Gja5 (gap junction protein, alpha 5): acts upstream of or within, IMP PMID:14732399; IMP PMID:22203979
- Greb1l (growth regulation by estrogen in breast cancer-like): acts upstream of or within, IMP PMID:37852253
- Hand1 (heart and neural crest derivatives expressed 1): acts upstream of or within, IMP (results in development of heart) PMID:9500551
- Hhex (hematopoietically expressed homeobox): acts upstream of or within, IMP (results in development of endocardial cushion) PMID:15459110; IMP (results in development of heart right ventricle) PMID:15459110
- Ift122 (intraflagellar transport 122): involved in, IMP PMID:19000668
- Ift54 (intraflagellar transport 54): acts upstream of or within, IMP (results in development of heart) PMID:21945076
- Med1 (mediator complex subunit 1): acts upstream of or within, IMP (results in development of heart) PMID:14500757
- Mef2c (myocyte enhancer factor 2C): involved in, IGI with Ednra PMID:30735130; IGI with Plxna4 PMID:30735130; IMP PMID:30735130
- Nckap1 (NCK-associated protein 1): acts upstream of or within, IMP (results in development of heart) PMID:16831833
- Nkx2-5 (NK2 homeobox 5): acts upstream of or within, IGI with Tbx20 (results in development of primitive heart tube) PMID:15843414
- Nkx2-6 (NK2 homeobox 6): involved in, IEP PMID:9545560; IEA; ISO
- Nodal (nodal growth differentiation factor): acts upstream of or within, IMP PMID:11311163
- Pcnt (pericentrin (kendrin)): acts upstream of or within, IMP (occurs in embryo) PMID:25220058
- Plxna4 (plexin A4): involved in, IGI with Ednra PMID:30735130; IGI with Plxna4 PMID:30735130; IMP PMID:30735130
- Slc8a1 (solute carrier family 8 (sodium/calcium exchanger), member 1): acts upstream of or within, IMP (results in development of heart) PMID:21302256
- Sox17 (SRY (sex determining region Y)-box 17): acts upstream of or within, IGI with Sox18 PMID:17610846
- Sox18 (SRY (sex determining region Y)-box 18): acts upstream of or within, IGI with Sox17 PMID:17610846
- Tbx2 (T-box 2): involved in, ISS
- Tbx20 (T-box 20): acts upstream of or within, IGI with Nkx2-5 (results in development of primitive heart tube) PMID:15843414; IMP (results in development of heart) PMID:15843414
- Tbx3 (T-box 3): acts upstream of or within, IMP PMID:23844108
- Tmem94 (transmembrane protein 94): acts upstream of or within, IMP PMID:30526868

Further genes annotated to more specific terms (63):
Acvr1, Aldh1a2, Aplnr, Arl13b, Asb2, C2cd3, Ccdc39, Ccdc40, Cfc1, Cimap3, Cited2, Dll1, Dnaaf1, Dnaaf19, Dvl1, Dvl2, Eng, Folr1, Foxh1, Foxn4, Hand2, Hes1, Hif1a, Ift172, Ift38,
Ift52, Ift57, Ihh, Invs, Kdm2a, Kif3a, Lbx1, Lrp6, Megf8, Mesp1, Mib1, Mical2, Notch1, Notch2, Noto, Nphp3, Ovol2, Pitx2, Pkd2, Psen1, Rbpj, Ryr2, Setdb2, Shh, Smad3,
Smo, Srf, Stil, Sufu, Tead1, Tead2, Tgfbr2, Tmed2, Vangl2, Wnt3a, Wnt5a, Yap1, Zic3
